# Adenosine diphosphate

Organism: Homo sapiens
Source: DSigDB
Evidence: Therapeutic Target Database

Inhibitor (9):
AURKA, GCLM, GSK3B, HMGCR, HSP90AA1, HSPA8, KIF11, KIT, PDXK
